dehydrodolichyl diphosphate synthase complex
Xenopus tropicalis, Gene Ontology annotations

A protein complex which is capable of dehydrodolichyl diphosphate synthase activity.

Identifier: GO:1904423
Parent terms: is a polyprenyl diphosphate synthase complex
Aspect: cellular component
Evidence codes: IBA biological aspect of ancestor; IEA electronic annotation

Genes annotated directly (2):
- dhdds (dehydrodolichyl diphosphate synthase subunit): part of, IBA
- nus1 (NUS1, dehydrodolichyl diphosphate synthase subunit): part of, IEA; IBA
